Organism: Homo sapiens
Source: Gene Ontology annotations
Aspect: molecular function
Evidence codes: EXP inferred from experiment; IBA biological aspect of ancestor; IDA direct assay; IEA electronic annotation; IMP mutant phenotype; TAS traceable author statement

Genes annotated directly (2):
- IMPA2 (inositol monophosphatase 2): enables, IDA PMID:17068342; TAS PMID:9322233; IBA; IEA
- IMPA1 (inositol monophosphatase 1): enables, IMP PMID:1377913; IDA PMID:17068342; EXP PMID:8718889; EXP PMID:9462881; 2 more

GO term: inositol monophosphate 1-phosphatase activity
Catalysis of the reaction: 1D-myo-inositol 1-phosphate + H2O = myo-inositol + phosphate.
Identifier: GO:0008934
Parent terms: is a inositol monophosphate phosphatase activity
